Organism: Escherichia coli K-12
Source: Gene Ontology annotations
Aspect: cellular component
Evidence codes: NAS non-traceable author statement

Genes annotated directly (4):
- hcaC: part of, NAS PMID:9603882
- hcaD: part of, NAS PMID:9603882
- hcaE: part of, NAS PMID:9603882
- hcaF: part of, NAS PMID:9603882

GO term: 3-phenylpropionate dioxygenase complex
Enzyme complex consisting of four proteins: the two subunits of the hydroxylase component (hcaE and hcaF), a ferredoxin (hcaC) and a ferredoxin reductase (hcaD). Converts 3-phenylpropionic acid (PP) into cis-3-(3-carboxyethyl)-3,5-cyclohexadiene-1,2-diol (PP-dihydrodiol).
Identifier: GO:0009334
Parent terms: is a oxidoreductase complex
